Organism: Homo sapiens
Source: Harmonizome dataset DISEASES Text-mining Gene-Disease Association Evidence Scores
Set type: disease
Association: gene-disease associations from automated text-mining of biomedical literature
Measurement: association by text-mining

Genes (904):
PTCH1, TP53, MC1R, KRT20, SMO, GLI1, XPC, SHH, CLEC2A, XPA, GLI2, POLH, ERCC2, PTGER4, ENO2, KRT15, PIP, KRT7, PCNA, TYR, PTGS2, TMC8, OCA2, HRAS, CDKN2A,
SYP, KRT14, DDB2, SMNDC1, MLANA, TLR7, AKT1, TMC6, CASP3, ODC1, PTCH2, ERCC4, CDH1, NMS, IVL, EGFR, DAND5, ERCC5, FOXO4, KRT5, PHLDA1, NKX2-1, SUFU, CCND1, CHGA,
KRT8, KRT17, PLIN2, MTOR, JUN, BAX, VDR, GSTA4, MMP9, MSH2, GSTA2, MITF, GSTA1, GSTA3, DDB1, CD34, ERCC1, SLC45A2, NRAS, ERBB2, XRCC3, FASLG, MMP2, KRAS, GSTT1,
GSTT4, FOS, MMP1, KRT35, CD68, SPPL2B, CDKN1A, GSTM1, FERMT1, MCC, CASP8, STAT3, IHH, GSTM3, CYLD, TNF, MIA, KRT10, LORICRIN, ERCC3, NOTCH1, BIRC5, AR, SLC30A9, POLM,
GLI3, CD4, IFNA1, S100A7, PARP1, MLH1, CASP9, ZNF189, TERT, NCAM1, PADI6, CDK4, CIMAP1A, KIT, ESR1, AKT3, ASIP, WNT5A, TYRP1, DET1, FOXN2, CHEK1, BNC1, ODF4, BCL2,
ARHGEF10L, KIF4B, ZNF254, CAT, PLAAT4, MDM2, CABIN1, IFNA2, OGG1, HLA-B, POMC, B3GAT1, EXOC2, VEGFA, ZNF410, KLK3, DNTT, ANXA5, CLPTM1L, CNN2, SERPINB13, ABCB5, TNC, PTEN, TARS1,
APAF1, ZHX2, IFI27, MMP13, GNAQ, KRT1, MMP19, CD44, CDH2, IFI35, CTLA4, PGR, FOXE1, MMP11, TRIM16, CTNNB1, MIB1, RGS22, HPGD, FOXL1, WNT2B, ARAF, BCL2L1, AHR, CCNB1,
NFE2L1, UBAC2, TNFRSF1B, FOXF1, KEAP1, HERC2, TGFB1, EBF3, DCT, DHH, POLR1F, TRIM41, ATM, FOXN1, TSPAN13, KLF10, PAX5, KITLG, PNISR, DSG3, SOD2, BNC2, FOXD4L1, FOXD4L3, FLG,
GSTP1, CARS1, RHOU, NES, MMP21, FOXM1, PDGFRA, ZNF396, MECOM, GTF2H5, ITGA6, LYZ, KRT16, RHCE, CASP14, TSSK4, DPH3, KRT31, TARBP1, XRCC1, MOCOS, IRF4, MSH6, IL10, ACSM1,
LGTN, BMI1, COP1, KRT4, SNAI2, CYP1A1, OXTR, MICOS13, RASA1, OR10X1, GADD45A, EIF4A2, MMP3, NQO1, PRKD1, MMP7, NFKBIA, S100A2, GZMB, TNFSF10, CUL4A, RAC3, BRAF, CDC25C, SLC30A1,
RAC1, AQP3, MUC1, THBS2, KLF4, FN1, POU3F2, HLA-C, MAPK8, SLC24A5, COX7C, HBA2, DIS3L, HUS1, NPS, ICAM1, UBE2J1, SST, HLA-A, MKI67, MMP10, UVSSA, LALBA, CDK2, PTHLH,
RB1, SEC23IP, CDC25A, FOXJ3, GNG2, PCSK6, SIRT1, FGF2, FYN, SMUG1, HBA1, FOXD4, SMAD2, GPX5, RRAS2, GPX4, SOX9, SRR, DSG2, DNAJC10, FOXC2, IL6, SMARCA2, GPX1, VPS39,
RPS6KA5, CYP2D7, CD99, POU4F3, S100B, RHD, CRLF3, MUC6, TLR8, S100A9, COL7A1, RAD23B, MCAM, CYP2D6, CCND2, ZNF146, REV1, MRTFA, CCL27, PSPH, CTSC, AIFM1, H2AX, FOXB1, NUAK1,
CD163, PAQR3, PAX7, TWF1, NR1D1, IKBKG, CALML3, FHIT, PIK3CA, PDPN, ATF3, MAP3K8, TRIM27, S100A6, PLIN1, TCHH, ADCY2, FOXP3, CDK1, MCM7, MAPKAPK2, CDK6, BICRA, VEGFC, GPR78,
MUC5B, DMKN, MCM4, SPATA19, CAPZA2, H3C13, H3C14, H3C15, ABCB8, G3BP2, CXCR3, PROM1, FOXN4, ASCL1, MUC2, LGALS3, GPR135, FAIM2, LYVE1, SRC, CD37, ERCC6, CD63, BCAP29, RCC2,
JUP, ANGPTL2, TEX101, LGR5, CXCR4, PAX2, B2M, GSTO2, FZD2, THBS1, CD53, PANX3, TTC34, PMEL, IGFBP7, FUT4, IL2, NFE2L2, TGFBR1, MAPK3, RBP1, FNDC1, SAP18, AURKA, APRT,
ARHGAP9, RAD18, PODN, SRSF6, MAPKAPK5, GPR148, PERP, HHIP, PMS2, EWSR1, SKI, RPS6KB1, TBX1, PREX2, PDGFRL, KRT18, DSCR8, MIR203A, DYNLT4, FOXK2, ELAVL1, CD151, HLA-G, MYO1B, COL17A1,
HIF1A, VASH2, RARG, COX5B, IGF1R, IFRD1, GTF2H4, ST7L, ATOH1, KRT34, LPAR4, SMAD4, RAP1GAP, CELSR3, CXCL12, LGALS7B, ANAPC1, RBP2, MMP14, RPL15, MIR191, TRPA1, IRF1, MAPK14, NFAT5,
NGFR, HIP1, TP63, MMP26, CDX2, EI24, NUCKS1, ESR2, TPD52, TGFBR2, CRIP1, FOXR1, DSG1, RPTN, EDAR, MCM3, LGR6, AKAP12, GRHL3, ATR, TYRO3, DESI2, LPAR5, ABCB10, HMOX1,
RBMXL1, BCAM, UBE3A, CXCL8, HPD, C1QBP, HOXC13, TST, MIXL1, JAG2, HCAR2, AANAT, MMP12, HRNR, MMP8, ATG5, FOXP4, TPCN2, SMAD3, CASP7, IFNA8, PTTG1, FRMD3, BANF1, CD86,
ANKRD6, PAX3, KISS1, CSPG4, EIF4EBP1, DNAH8, LAMB2, DES, MUC19, CDKN1B, MMD, MAPKAP1, CADM2, SH3GLB1, MED25, GNA11, FOXD2, F8, CRYZ, RIPK1, RNF139, FOXA2, PASD1, DGKB, ODF1,
TIMP1, APOBEC3A, RER1, SAP30, WIPI1, NKD2, KRT38, DDX21, H2AC14, H2AC7, PROKR1, IFNK, AKT2, CTTN, H2AZ2, H2AB2, H2AB1, MACROH2A2, ENO1, H2AC12, H2AJ, RNASEL, IFIT1, PLK1, ADAM17,
RASSF10, H2AC17, GSTO1, EIF4EBP2, ANXA1, FBXW7, PPARG, CTNNAL1, GPC3, PRKN, SFN, H2AC8, H2AC4, S100A3, MAPK9, UBE2G2, CCNH, H2AC11, MYCL, ABHD16A, HLA-E, MRTFB, IFNA21, LINC03124, S100A4,
AS3MT, S100P, FAT2, PEBP1, KDM4A, PTH, PYGB, PYGL, DCD, MLPH, HMGCS2, PYGM, FABP7, MMP16, CALD1, SPRR3, SPRR1B, EZR, CRABP2, ST3GAL1, KRT9, CST6, CEP43, FH, DIS3,
PMS1, PTH1R, EFNA1, REEP5, AKR1C3, PLD1, MTAP, PRLR, USO1, ALDH7A1, PTPRC, KRT19, IFNB1, KYNU, SLC25A16, GPANK1, SMARCB1, ANXA11, MB, XPR1, ABHD5, F9, CENPF, CELSR1, PRICKLE2,
ANXA6, GATA3, FAT3, NLRP1, MTNR1A, DAAM2, LEF1, SDC1, ST6GAL1, NOVA1, F7, SLC7A5, UBA52, WDFY2, PRICKLE1, NME4, NME3, NKD1, FAT4, PIAS4, CD3D, CEACAM1, BAK1, BAD, TDO2,
AGO2, CNN1, ACRV1, DMBT1, MYDGF, KIR2DL3, TFAP2A, CST4, CDH3, PML, ETV3, CIB1, GNA15, ANK1, SLC1A5, CASP6, TIMP2, PLA2G6, KIF4A, GREM1, ATF2, MCM2, DST, KIR2DL1, VIM,
ALK, KIF27, CD5, ITGAX, SFRP5, HOXC4, HTN3, ITGB3, ATRN, CSTA, CALB2, GNLY, MYC, FEN1, MCOLN1, KIF7, FAM120A, HLF, KIF20A, KCNAB2, ZNF135, FOXO6, FGFR4, TPM3, TWIST1,
MANEA, FOXN3, PIN4, FOXI1, MYEOV, PDLIM7, IGFBP6, SERPINB4, SORD, MFGE8, MET, OSM, FOXF2, FOXA3, MIR181C, ENG, IARS1, CDC45, MIR183, MAGED1, NFKBIZ, NEXN, OAF, KRT2, COX5A,
RDX, PXDN, FTL, FTH1, FOXJ2, RPS6, TRIM29, CELSR2, DAAM1, PRAC1, TCF21, PDZD4, FDFT1, POLD1, COL1A1, RASSF1, WNT5B, VANGL2, MAG, DVL3, VANGL1, FZD6, PGLYRP1, TRIM32, KERA,
DKK2, MCM5, SH3GL1, TFDP3, NOTO, CD83, DVL2, MMP28, TPM1, TCF12, CALCA, SMS, RASSF2, MCM6, PROK1, TICAM2, PDGFB, PDXK, CRYAA, TPRG1L, PTPRG, BCL2A1, CYP17A1, KPNA2, WNT11,
GRK1, RORA, CTNNA3, MTNR1B, HAS3, KIF3A, STAT5A, ACR, TAGLN, CTSH, CTNNA1, LGALS1, KLK8, FAT1, EHF, AMFR, CRTC1, CARD17P, MST1, ROBO1, DVL1, LTF, ADAM9, YAP1, SLC2A1,
NKX2-2, STAT2, ITGA5, AMACR, MAML2, EBF1, SKP2, TLR9, PGRMC1, ID1, SFRP4, PROKR2, PDCL, HLA-DQB1, RARRES2, SIRT6, PIK3C2A, EPHA2, SOX11, SEBOX, ANGPTL4, ADH1A, ITGA2, SCN10A, DKK3,
CD27, IFNA17, GFAP, HSPH1, SLC71A1, IDH3G, MCRIP2, MVP, TMEM11, MSN, CRYAB, CLEC1B, ETV6, CALR, GAPDH, KALRN, WIF1, SFRP2, IDH3A, HES1, MAPT, RCVRN, CCDC34, IGF2BP1, MAP2,
PI3, GP5, NME2, TGM3, ERP29, CSNK1E, HMGA1, IDH3B, FRZB, FOXQ1, CCND3, ETS1, NTSR1, JAG1, MAML1, FOXH1, FOXP2, NMU, FST, AVP, CALM3, CALM2, PROK2, IGF2, RAB23,
FXYD5, GZMM, AREG, CALM1, FOXE3, RALA, NLRP3, TNKS2, GRM1, HAL, OGFR, ECEL1, WIPF2, IFIT2, DEK, GNB1L, DSP, PPP4C, ANKRD11, ASMT, ERCC8, CSTB, CDR2, MGST1, IFI44L,
CDC42, ZFHX3, GSR, AMBN

Gene set: integumentary system cancer
An organ system cancer that is located_in the skin, hair and nails. (Human Disease Ontology, DOID_0060122)
